Organism: Danio rerio
Source: Gene Ontology annotations
Aspect: molecular function
Evidence codes: IBA biological aspect of ancestor; IEA electronic annotation

Genes annotated directly (1):
- trmt61b (tRNA methyltransferase 61B): enables, IEA; IBA

GO term: tRNA (adenine(58)-N1)-methyltransferase activity
Catalysis of the reaction: adenosine(58) in tRNA + S-adenosyl-L-methionine = H+ + N(1)-methyladenosine(58) in tRNA + S-adenosyl-L-homocysteine.
Identifier: GO:0160107
Synonyms: tRNA (adenine(58)-N(1))-methyltransferase activity; tRNA (m(1)A(58)) methyltransferase; tRNA m(1)A(58) methyltransferase
Parent terms: is a tRNA (adenine) methyltransferase activity
